Organism: Homo sapiens
Source: HGNC gene groups

Members (18):
- CD40LG (CD40 ligand)
- CD70 (CD70 molecule)
- EDA (ectodysplasin A)
- FASLG (Fas ligand)
- LTA (lymphotoxin alpha)
- LTB (lymphotoxin beta)
- TNF
- TNFSF10 (TNF superfamily member 10)
- TNFSF11 (TNF superfamily member 11)
- TNFSF12 (TNF superfamily member 12)
- TNFSF13 (TNF superfamily member 13)
- TNFSF13B (TNF superfamily member 13b)
- TNFSF14 (TNF superfamily member 14)
- TNFSF15 (TNF superfamily member 15)
- TNFSF18 (TNF superfamily member 18)
- TNFSF4 (TNF superfamily member 4)
- TNFSF8 (TNF superfamily member 8)
- TNFSF9 (TNF superfamily member 9)

Gene group: Tumor necrosis factor superfamily (TNFSF)
Tumor necrosis factors (or the TNF family) refer to a group of cytokines that can cause cell death (apoptosis).
Identifier: HGNC group 781
Parent terms: subgroup of Cytokines
